beta Thalassemia
Homo sapiens, Enrichr library DisGeNET

Set type: genes associated with a disease
Resource: https://www.disgenet.org

Genes (131):
AHSP AICDA ANK2 ANXA5 AP1S2 AP5Z1 APOE ARHGAP18 ASS1 ATOH8 ATRX BCL11A BRCA2 CAD CAT CCL18 CD177 CD19 CD34 CD37 CHIT1 COL1A1 COX8A CRYL1 CUL9
CYP2E1 CYP3A4 DHODH DLL1 DNASE1 DPP4 ECE2 EIF2AK1 ELANE ENTPD1 EPO FANCD2 FBXW7 FLVCR2 G6PD GATA1 GDF15 GLUD1 GSN GSR GSTK1 H19 H6PD HAMP HBA1
HBA2 HBB HBB-LCR HBD HBE1 HBFQTL2 HBG1 HBG2 HBS1L HFE HLA-DPB1 HLA-DQA1 HLA-DQB1 HMGA2 HMOX1 HPGDS HSPA4 HTC2 IGF1 IGF2 INHBE ITGA2B KIDINS220 KIR3DL1 KLF1
KLF10 LCN2 LOC107984055 MAP3K5 MAS1 MIR155 MIR15A MIR210 MIR486-1 MYB NTF6B NUP98 OPN1LW OPN1MW OPN1MW2 OPN1MW3 OR13J1 PALLD PGD PMCH PON1 PRDX2 PSEN1 PSMA5 PSMB6
RBM17 RERE RN7SL263P RNGTT RPS19 SACS SCD SCLT1 SEA SEC23B SHBG SLC25A20 SLC4A1 SLCO6A1 SPN SPTA1 SPTBN1 STK3 TERT TFR2 TFRC TMPRSS6 TNFRSF11B TNFSF11 TPH1
UGDH UGT1A1 UMPS VDR YY1 ZHX2
